Organism: Homo sapiens
Source: Harmonizome dataset DISEASES Text-mining Gene-Disease Association Evidence Scores
Set type: disease
Association: gene-disease associations from automated text-mining of biomedical literature
Measurement: association by text-mining

Genes (30):
PAEP, SPEN, RBM15, AKR1A1, PTF1A, CXCL6, ALDOA, AKR7A2, COL6A3, CYS1, WNT1, PGR, CXCL5, CCR6, CHGA, CCL20, CALB2, MUC2, CXCL1, HRAS, EZH2, MUC1, PPBP, KRT7, NRAS,
KRAS, SYP, ESR1, AKR1B1, NCAM1

Gene list: pancreatic cystadenoma
